Phenotype: Reduced hepatic glucose-6-phosphate translocase activity
Species: Homo sapiens
Database: Human Phenotype Ontology gene annotations
Description: Activity of glucose-6-phosphate translocase in liver below the lower limit of normal.
Identifier: HP:6000201
Parent terms: is a Abnormal liver enzyme activity or concentration

Genes with this phenotype in their diseases (1):
- SLC37A4 (solute carrier family 37 member 4): glycogen storage disease Ib (OMIM:232220, 2/2)
